regulation of mRNA catabolic process
Homo sapiens, Harmonizome dataset GO Biological Process Annotations 2025

Any process that modulates the rate, frequency, or extent of a mRNA catabolic process, the chemical reactions and pathways resulting in the breakdown of RNA, ribonucleic acid, one of the two main type of nucleic acid, consisting of a long, unbranched macromolecule formed from ribonucleotides joined in 3',5'-phosphodiester linkage. (Gene Ontology, GO_0061013)

Link: http://amigo.geneontology.org/amigo/term/GO:0061013
Set type: biological process
Association: gene-biological process associations from curated gene annotations
Measurement: association by literature curation

Genes (48):
AKT1, APEX1, CAPRIN1, CARHSP1, CASC3, CNOT1, CNOT7, CNOT8, CSDC2, DCP2, DHX36, EIF4A3, FMR1, FXR1, FXR2, GTPBP1, KHSRP, MAGOHB, MAPKAPK2, MOV10, PCBP4, PIAS4, PKP1, PKP3, PNPT1,
PRKCA, PRKCD, PRR5L, PUM1, PUM2, RBM24, RBM33, RBM8A, RC3H1, SENP1, SERBP1, TTC5, UPF1, VIM, YTHDF1, YTHDF2, YTHDF3, ZC3H12A, ZC3H14, ZC3HAV1, ZFP36, ZFP36L1, ZFP36L2
